# intermediate stratum of r2BM

Organism: Mus musculus
Source: Enrichr library Allen Brain Atlas
Set type: genes expressed above or below the brain average in a brain structure
Resource: http://www.brain-map.org/

Up-regulated or higher (301):
A1bg, Abcc2, Acrbp, Adamts2, Adipor2, Adss1, Agmat, Agpat3, Agr3, Akap8, Aldh1a1, Aldoc, Allc, Alms1, Ambn, Ampd3, Amtn, Ankrd24, Anln, Anxa4, Ap2m1, Ap3s2, Apba1, Apoc2, Atp5pf,
B3gat3, B3gnt8, Bckdhb, Blmh, C1qb, C2ORF72, Ca13, Capn1, Capza1, Carmil2, Ca3, Cct8, Cd83, Cdh23, Chaf1a, Chaf1b, Chchd5, Chrna5, Cish, Clca2, Clcn5, Clec4d, Clrn3, Cnr2, Cog5,
Comtd1, Copa, Coq7, Corin, Crat, Crebzf, Csgalnact2, Cstb, Cxcl12, Cyp2s1, Dbx1, Ddc, Ddt, Ddx47, Dennd5a, Deptor, Dnajc1, Dnajc25, Dnajc5g, Dnlz, Dtd1, Eef1d, Eif2b3, Elf4, Elmo1,
Elovl1, Emd, Entpd1, Epcam, Erc1, Ermp1, Esyt1, Fam124b, Fam163a, Fam78b, Fam8a1, Fan1, Fbp2, Fcf1, Fgd5, Fgf15, Fgfr1, Fgfr4, Fggy, Fndc8, Fstl1, Gabra6, Galntl5, Gask1a, Gfral,
Gjb1, Gjb3, Gjd3, Glrb, Gls, Gmps, Gnat2, Gp1bb, Gpha2, Gphn, Gpr37, Grhl2, Gstm1, Gucy2f, Hapln2, Hcrtr1, Hlx, Hmga1, Hr, Il1rapl2, Insl6, Iqcj, Irx2, Itgb5, Kcnj16,
Kctd9, Kdm2b, Kif5b, Krt16, Krt84, Krtcap2, Lctl, LOC730159, Lrrc27, Lrrc49, M6pr, Mab21l1, Maob, Mapk13, Minar1, Mkks, Mns1, Mrap2, Mrpl35, Pip, Msto1, Myom1, Myom3, Nanog, Nap1l4,
NAT6, Ndufb5, Nkain4, Nme5, Nol7, Nr1h4, Nrip2, Nsfl1c, Nsun4, Nsun6, Ntrk1, Nudt21, Nup210, Nupr1, Nyx, Oasl2, Odf4, Optn, OR13C8, Or1l8, OR2T8, Or4q3, Or56a3, Orai1, Osbpl5,
Otp, Palb2, Pam16, Paqr4, Pcbp3, Pcdhac1, Pcdhb16, Pcmtd1, Pcsk4, Pdcl2, Pdgfrl, Pdlim2, Pepd, Pex14, Pfkfb2, Pgghg, Pgm3, Phospho2, Pik3r4, Pirb, Pknox1, Plb1, Plekhf2, Plekhg3, Plin1,
Pnpo, Pou2af3, Ppcs, Ppil3, Ppm1a, Ppm1n, Prmt3, Prr11, Prss56, Ptger1, Ptger2, Ptpn7, Rab11a, Rab30, Rad51ap1, Raf1, Rasgrp3, Rassf1, Rbm11, Rassf4, Rln3, Rmi1, Rnf152, Rnf222, Ropn1l,
Rragb, Rtn2, Runx1, S100a16, Sack1d, Scarb1, Sec24a, Sema3e, Sema4c, Serpinf1, Spp1, Sh2d7, Sipa1l2, Slbp, Slc10a4, Slc12a3, Slc16a9, Slc17a8, Slc18a2, Slc22a3, Slc25a17, Slc36a4, Slc38a4, Slc39a14, Slc5a1,
Slc6a4, Slc7a13, Slc7a5, Smad5, Smtnl2, Snrpd2, Snx6, Sox5, Spast, Sprr1a, Sptlc3, St3gal3, Steap2, Stk3, Sycp3, Syt9, TAS2R7, Tbx21, Tbxas1, Tespa1, Tff3, Tfpi, Thumpd2, Tll1, Tmlhe,
Tnfsf13, Tonsl, Tph2, Tpo, Traf5, Trappc5, Trim59, Trmt112, Tshz2, Tssk4, Tubgcp3, Twist2, Ufc1, Upf2, Usp39, Vsnl1, Vsx2, Wwp2, Xcl1, Yars1, Yes1, Zbtb2, Zfp202, ZNF384, ZNF454,
Zscan10

Down-regulated or lower (300):
Acap3, Adam12, Adam21, Alpk1, Amhr2, Amotl2, Ang, Ano7, Ap4s1, Apbb1ip, Apoa1, Por, Arhgap45, Arl13b, Asrgl1, B3gnt2, Bag4, Bcar3, Bsnd, C19ORF67, C1ORF112, C1ORF177, C1ORF53, C2cd2l, C2ORF49,
C4ORF47, C5ORF49, C9ORF142, C9ORF171, C9ORF173, Cabp5, Cacna1g, Calb1, Calhm6, Cpb1, Cbfa2t3, Cbfb, Ccdc122, Ccdc154, Ccdc57, Ccnc, Ccr5, Cdh17, Cdk5r1, Cep57, Chrng, Cnksr1, Col7a1, Cox7a1, Crb2,
Creb3l4, Crtc1, Csad, Cse1l, Cuedc1, Dbx2, Dcaf1, Ddx54, Dgki, Dhrs7b, Dhtkd1, Dhx32, Dnaaf19, Dnai3, Dnajc28, Dnmt3l, Doc2b, Dot1l, Drc5, Dsc3, Dscc1, Dsg1a, Dytn, Efna2, Enam,
Erlin2, Erp27, Ets2, Exoc3l2, Faim, Fam72a, Fam81a, Fbxo6, Fcgbp, Fezf2, Figla, Foxl1, Frzb, Fstl4, Fzd1, Fzd10, Galnt13, Gemin8, Gfer, Gins2, Glmn, Gmeb2, Gnb4, Gpbp1, Gpr137c,
Gpr156, Gpr63, Gramd4, Grpr, Hdac9, Hk2, Hnrnpa2b1, Hoxb4, Hoxb9, Hpd, Hrh3, Icam5, Ier5l, Igfn1, Il17rd, Il18r1, Il1rl1, Il4ra, Il5, Il7, Insm1, Kcnip2, Kcnk18, Kcnk4, Kcnk5,
Kcnmb4, Kctd13, Kirrel3, Klk12, Lhx2, Limd2, Lingo3, Lmo2, LOC728763, Lpar4, Lrrc19, Lrrc2, Lsm1, Lta, Ltbr, LTO1, Ltv1, Lum, Lyg2, Lypd6, Map3k5, Mcoln2, Mcub, Med25, Mef2a,
Met, Mfap5, Mical2, Mier2, Mmd, Mmp10, Mstn, Mtnr1b, Mtx1, Mybpc1, Mybpc3, Nat14, Ncf2, Nek11, Nlk, Nlrp4e, Notch1, Npm2, Npm3, Npy1r, Nr4a3, Nucb2, Or51d1, Or52j3, Or5ar1,
Or6f1, Orai3, Oxnad1, P2ry1, Pcdh20, Pcdh8, Pcdha12, Pcdha7, Pcdhga9, Pcdhgb4, Pcgf5, Pde8b, Phf21a, Phrf1, Piga, Plekhh2, Pnp, Pole, Ppil4, Ppp1r3g, Prelid2, Prkcg, Pkd2, Prpsap1, Prr15l,
Prss46, Psmd8, Pter, Ptprt, Pxdn, Ramp3, Rasal3, Rbm44, Rccd1, Rev1, Rrp9, Rybp, Saxo2, Scamp2, Scarf1, Scube2, Septin12, Septin8, Serp2, Serpinb9, Serpinc1, Sf3b1, Shroom4, Ska1, Slc12a9,
Slc16a7, Slc1a4, Slc25a14, Slc28a1, Slc41a1, Slc46a1, Slc4a5, Rft1, Slco2b1, Slco4c1, Smo, Sorcs2, Sost, Sphkap, Spin4, Spink5, Spmip8, Sra1, Srsf7, Stac, Sult1b1, Syt10, Taf1c, Taf8, TAS2R10,
Tbc1d22b, Tbccd1, Tdrd1, Tdrd6, Tfap2b, Tmem132d, Tmem150a, Tmem202, Tmem212, Tmem215, Tmem42, Tmem63c, Tmem86a, Tmie, Tnfaip8l2, Tnfrsf13c, Tnfrsf1a, Trim45, Trp53inp1, Tspan15, Ttc13, Ttc16, Ttc28, Ttpal, Uhrf2,
Unc45b, Usp30, Vegfc, Vgll1, Vsig10l, Vsig4, Wnt10a, Xkr4, Xpa, Xylb, Zc3h3, Zcwpw1, Zdhhc2, Zfand1, Zfp287, Zfp335, Zfp451, Zfp775, Zgpat, Zmynd10, ZNF43, ZNF613, ZNF688, ZNF7, Zpbp
